THAP1 (THAP domain containing 1)
Homo sapiens, ChEA3 tissue library, muscle

Content: genes co-expressed with the factor in samples of this tissue

Co-expressed genes (300):
AK6, CGRRF1, METTL5, RWDD1, ZCRB1, GLRX2, NDUFAF2, KRT10-AS1, HIKESHI, LSM3, CRIPT, TRAPPC2B, MRPL21, TPRKB, TTC1, RPF2, MRPS18C, CDADC1, KBTBD3, MCEE, C1D, RBIS, BNIP1, TMEM126A, SLIRP,
ENY2, ANAPC10, COMMD3, IER3IP1, NGDN, ZNF830, BPGM, CHCHD1, AMZ2P1, LAMTOR3, SDHAF3, WDR53, MRPL51, MRPL44, TMEM60, GON7, LACTB2, THOC7, CDC26, MED7, LSM5, PTRHD1, LAMTOR5, METTL18, KGD4,
MRPL33, RPP21, ARL14EP, OSER1, PIERCE2, DPY30, ZNF271P, MRPS17, GTPBP8, PTS, NDUFB6, LRIF1, SELENOK, ZCCHC10, COA3, TMEM242, TOMM5, CCDC28A, FASTKD3, IFTAP, PFDN4, TFB2M, ITGAE, MRPL39, MRPL18,
AIMP1, SNRNP27, STX8, MED31, VPS29, GGCT, DNAJC19, SS18L2, CCDC25, TIMM9, EEF1AKMT1, UBE2V2, ADPRM, RIDA, RPLP1P6, MRPL57, CCDC59, PPCS, CCDC174, THYN1, EAPP, MRPL45, FRG1, ACP1, TRMT10C,
CWC27, RNF7, BTF3L4P2, PLGRKT, MTCP1, RPS13, MRPL13, COX17, NRBF2, TEX30, PSMA2, VCF2, OXSM, SEM1, MRPS14, SFR1, NOP10, C19orf53, C9orf78, ATRAID, RP11-16F15.2, BLVRA, ATP5MG, UQCC2, TAF12,
POLR2K, MRPL22, GTF2H5, ATP5MK, RNF113A, C2orf76, MTIF3, PCGF1, RPL32P29, MRPL40, IFT46, TMEM14B, TMA7, FRG1BP, NAA38, PDCL3, COX16, ISY1, ANAPC11, AL592183.1, MICOS10, ZCCHC17, ROMO1, RPL34, RPS27P23,
THUMPD2, COX14, SPESP1, RP11-572P18.1, RP11-112J1.1, PSMG2, FUNDC1, RPL34P31, RPL36AP40, RPS18P12, RPS3AP5, WASHC3, BCAS2, RP11-25I15.1, RPP38, SETD9, CDK7, RPL18AP3, RPLP1, RPL34P27, RP11-346C16.4, TTF1, RPL21P120, NACA3P, RPL6P27,
RPL12P17, RP1-102E24.1, AC111155.1, CWC25, RP4-706A16.3, CKLF, LY96, TRAPPC2L, FTLP2, RP11-624L12.1, RP11-267J23.1, AC006386.1, AC012005.1, EXOSC1, PSMC1P5, ATP5F1E, RP11-496H15.2, PHAX, RPL21P111, C1orf174, RP3-406A7.3, RPL26L1, CIRSR, NDUFA12, RP11-30K9.1,
NDUFAF4, RP11-302B13.1, RP11-214O14.1, RP11-77G22.2, RPL21P10, CTD-3236F5.1, RPS3AP47, LIPT1, RPL34P34, RPL12P10, EEF1E1, RPL36AL, AC092155.1, SDHAF2, EMC2, TFB1M, RPL3P4, RPL34P18, RPL21P131, FTLP3, RP4-612B18.1, RP11-314A20.1, RP11-289K10.1, RP11-244J10.1, SC22CB-1E7.1,
RP11-570G20.1, RPL21P7, RPL31P11, RPS14, RPL31P3, RPL37P6, RPLP1P11, DUSP11, RP11-151F5.2, RPL7P12, PFDN5, RP11-235D19.2, AC006445.7, RPL21P11, PSMC2, AC093142.2, CTD-2287O16.1, MED21, RPL12P15, PEX3, RPL12P12, RP1-181J22.1, RP11-203F10.6, WDR83OS, RP11-247I13.3,
RPL21P4, DCTN6, AC009414.1, RWDD3, MRPL50, RP11-330L19.2, RP11-383G10.3, AC004453.8, TECRP1, MRPS36P1, POLR2F, RP11-318K12.3, AP000797.1, RP11-587D21.1, MAD2L1BP, CTB-63M22.1, RP11-305M3.2, RP11-466F5.3, RP11-466F5.9, MRPS35, NDUFC2-KCTD14, RP11-613M5.2, RPL21P18, RPL21P126, CTD-2061E19.1,
AC090602.2, TRMT112, RPL12P1, RPL3P8, COMMD6, RP11-169K16.8, RPS4XP22, AC002075.4, RPL35AP33, RP1-228H13.1, RPL7P24, RPL23AP57, RP11-34P1.2, MRPS10, YAE1, RPL3P7, CTD-2014B16.2, RP11-389O22.4, RP11-20O24.1, RP11-452N17.1, HACL1, AC005480.1, RP11-692N5.2, NAA20, RAMAC
